CPSF4L (Homo sapiens): relations recorded in curated interaction databases

CPSF4L interacts with AP2A2 (IntAct/BioGRID) [PMID 28514442]; BANP (IntAct/BioGRID) [PMID 26186194, 28514442, 33961781]; CCNG1 (IntAct/BioGRID) [PMID 26186194, 28514442, 33961781]; CCNH (IntAct/BioGRID) [PMID 26186194, 28514442, 33961781]; CPSF3 (IntAct/BioGRID) [PMID 28514442, 33961781]; FIP1L1 (IntAct/BioGRID) [PMID 26186194, 28514442, 33961781]; WDR33 (IntAct/BioGRID) [PMID 26186194, 28514442, 33961781].